Organism: Homo sapiens
Source: DGIdb

Targets (6):
- HTT (huntingtin): DTC
- L3MBTL1 (L3MBTL histone methyl-lysine binding protein 1): DTC
- KDM4E (lysine demethylase 4E): DTC
- KDM4A (lysine demethylase 4A): DTC
- BAZ2B (bromodomain adjacent to zinc finger domain 2B): DTC
- MITF (melanocyte inducing transcription factor): DTC

Compound: DNDI1416934
